# positive regulation of protein monoubiquitination

Organism: Canis lupus familiaris
Source: Gene Ontology annotations
Aspect: biological process
Evidence codes: IEA electronic annotation

Any process that activates or increases the frequency, rate or extent of protein monoubiquitination.

Genes annotated directly: involved in, IEA (4):
BIRC2, FANCM, PEF1, UBB

Identifier: GO:1902527
Synonyms: positive regulation of protein monoubiquitinylation; positive regulation of protein monoubiquitylation; up regulation of protein monoubiquitination; up regulation of protein monoubiquitinylation; up regulation of protein monoubiquitylation; up-regulation of protein monoubiquitination
Parent terms: is a positive regulation of protein ubiquitination; is a regulation of protein monoubiquitination
Regulates: positively regulates protein monoubiquitination
